Gene list: PMC3222852__F1
Species: Homo sapiens
Database: Harmonizome dataset PFOCR Pathway Figure Associations 2024
Description: GSK3 plays pivotal roles in the establishment and maintenance of neuronal polarization (Pathway Figure Optical Character Recognition, )
Study: PMC3222852
Link: https://pfocr.wikipathways.org/figures/PMC3222852__F1.html
Set type: pathway
Association: protein-pathway associations extracted from figures in published literature
Measurement: association by literature curation

Genes (7):
- TSC2 (TSC complex subunit 2)
- RHEB (Ras homolog, mTORC1 binding)
- MTOR (mechanistic target of rapamycin kinase)
- TSC1 (TSC complex subunit 1)
- KIF13B (kinesin family member 13B)
- PTEN (phosphatase and tensin homolog)
- APC (APC regulator of Wnt signaling pathway)
